Organism: Caenorhabditis elegans
Source: WormEnrichr library GO Biological Process AutoRIF Predicted zscore
Set type: genes predicted for the term from their co-expression with genes already linked to it

Genes (200):
abts-3, acy-1, acy-2, aex-3, apt-9, arcp-1, atgp-1, B0198.3, bam-2, bug-1, C02B10.3, C03H5.6, C29H12.6, cab-1, ccb-1, cdka-1, cest-19, cfi-1, cha-1, che-12, che-3, ckk-1, ckr-2, cla-1, clh-2,
clip-1, cmk-1, cpna-5, ctbp-1, daf-19, daf-5, ddr-2, dep-1, dgk-1, dgk-3, dgk-5, DH11.5, dmsr-8, dop-5, dyn-1, egl-19, egl-2, egl-30, egl-8, exc-7, exp-2, F07A5.4, F10E7.9, F21D12.3, F28E10.1,
F32B5.7, F33G12.6, F54E4.3, F54G2.1, fmil-1, frm-3, frm-8, gar-2, gbb-1, gbb-2, gfrl-1, glc-3, gogo-1, gpa-7, gpcp-1, gpr-158, H01G02.3, H10E21.5, H11E01.3, hif-1, hlh-30, ida-1, ilcr-1, inx-1, jac-1,
jip-1, jnk-1, jph-1, K05F1.6, K09F5.6, kcnl-1, kcnl-3, kvs-2, kvs-3, lad-2, ldb-1, lev-10, lgc-39, lgc-56, lge-1, lin-14, lin-59, M03C11.1, madd-2, madd-4, mapk-15, marc-5, max-1, mfsd-6, mgl-3,
mig-39, miz-1, mpz-1, nca-2, ncam-1, ncx-4, nep-11, nep-21, nhr-1, nlr-1, npr-2, nrsn-1, nrx-1, olrn-1, pde-1, pde-4, pghm-1, pitp-1, plc-1, pll-1, plx-2, prhg-1, ptl-1, ptp-1, ptp-3,
qui-1, rab-3, rbf-1, rgs-6, rhgf-1, rig-1, rig-3, rimb-1, rpm-1, rpy-1, sad-1, seb-3, sem-4, sipa-1, slo-1, sma-9, snt-4, sol-1, spc-1, spv-1, srsy-2, stn-1, sul-2, sup-37, syd-1,
syg-1, T12A7.2, T13H5.1, T28D6.4, T28D6.5, tag-180, tbc-16, tmc-1, tom-1, tpa-1, trk-1, trp-2, twk-17, twk-2, tyra-3, ubc-17, unc-1, unc-10, unc-103, unc-104, unc-13, unc-14, unc-16, unc-18, unc-2,
unc-36, unc-41, unc-43, unc-44, unc-53, unc-7, unc-70, unc-73, unc-77, unc-79, unc-80, unc-86, unc-9, W03G11.4, W05H12.1, Y43F8C.3, Y54G2A.26, Y64G10A.7, Y73F8A.5, zag-1, ZC581.9, zfh-2, zfp-1, ZK265.7, ZK287.1

Set: cellular modified amino acid biosynthetic process (GO:0042398)
